Organism: Homo sapiens
Source: Comparative Toxicogenomics Database

Marker or mechanism genes (14):
- GABRA1 (gamma-aminobutyric acid type A receptor subunit alpha1): PMID 15929193
- GABRB1 (gamma-aminobutyric acid type A receptor subunit beta1): PMID 15929193
- GABRG2 (gamma-aminobutyric acid type A receptor subunit gamma2): PMID 15929193
- GC (GC vitamin D binding protein): PMID 11510020
- GLUL (glutamate-ammonia ligase): PMID 10564534
- LTA (lymphotoxin alpha): PMID 9696492
- MAOA (monoamine oxidase A): PMID 10206825, 10564534, 9048767
- MAOB (monoamine oxidase B): PMID 10564534
- NOS1 (nitric oxide synthase 1): PMID 10206825, 10564534
- OPRM1 (opioid receptor mu 1): PMID 11991257
- PRKDC (protein kinase, DNA-activated, catalytic subunit): PMID 21224054
- S100B (S100 calcium binding protein B): PMID 34792689
- TNF (tumor necrosis factor): PMID 16338762, 9696492
- TSPO (translocator protein): PMID 10206825, 10564534

Disease: Hepatic Encephalopathy
Identifier: MESH:D006501
